# GOBP_NEGATIVE_REGULATION_OF_PHOSPHATASE_ACTIVITY

Organism: Mus musculus
Source: MSigDB 2026.2.Mm, GO biological process

negative regulation of phosphatase activity

Members (8):
Bag4, Epm2a, Chp1, Uri1, Tmem225, Tmem132c, Arpp19, Mast3

Exact source: GO:0010923
